hsa-miR-518f-3p
Homo sapiens, DIANA-TarBase v9

Targets supported by HITS-CLIP (27):
- NDFIP1 (Nedd4 family interacting protein 1)
- MTCL2 (microtubule crosslinking factor 2)
- YTHDF1 (YTH N6-methyladenosine RNA binding protein F1)
- MIGA2 (mitoguardin 2)
- WRNIP1 (WRN helicase interacting protein 1)
- SSR2 (signal sequence receptor subunit 2)
- E2F7 (E2F transcription factor 7)
- PTEN (phosphatase and tensin homolog)
- CREB3L2 (cAMP responsive element binding protein 3 like 2)
- SPATS2L (spermatogenesis associated serine rich 2 like)
- TRAM1 (translocation associated membrane protein 1)
- TES (testin LIM domain protein)
- RAC1 (Rac family small GTPase 1)
- KIAA1671 (KIAA1671)
- LRRC8D (leucine rich repeat containing 8 VRAC subunit D)
- H3C4 (H3 clustered histone 4)
- YWHAG (tyrosine 3-monooxygenase/tryptophan 5-monooxygenase activation protein gamma)
- HYPK (huntingtin interacting protein K)
- SLC25A46 (solute carrier family 25 member 46)
- PPP1R12A (protein phosphatase 1 regulatory subunit 12A)
- PPP6C (protein phosphatase 6 catalytic subunit)
- MBNL3 (muscleblind like splicing regulator 3)
- WEE1 (WEE1 G2 checkpoint kinase)
- NCOA3 (nuclear receptor coactivator 3)
- SIK2 (salt inducible kinase 2)
- WDR47 (WD repeat domain 47)
- SRPRA (SRP receptor subunit alpha)

Targets supported by HITS-CLIP, PAR-CLIP (2):
- ENSG00000282988
- HNRNPF (heterogeneous nuclear ribonucleoprotein F)

Targets supported by PAR-CLIP (59):
ACVR2B ADGRL2 BRI3BP CAMK2G CCN2 CCNI2 CDON CELF2 CIT COX7C CRK DCUN1D1 DDI2 DIPK1A EGR1 EHBP1 EMG1 ETFDH ETNK1 ETS2 FAF1 FAM8A1 FAT4 FKBP11 FOXK1
FOXP1 HIVEP1 IRF2BP2 KANSL2 LRATD2 MAT2A MBIP MYO1E NAP1L1 NOP9 OBI1 PARD6B PBX3 PHAF1 PHLPP1 POLR1E PPP2CB PPP3R1 PRRT3 PSMB1 PTBP3 RAB14 RAP2C RBM12 RBPJ
RTRAF SMAD2 SRF VLDLR XBP1 XPO1 ZC3HAV1 ZER1 ZFP91
